LMCD1-AS1
Homo sapiens, Enrichr library lncHUB lncRNA Co-Expression

Set type: genes whose expression correlates most with the named gene across public RNA-seq samples
Resource: https://amp.pharm.mssm.edu/lnchub/

Genes (100):
ADCY2 ADCYAP1R1 ADGRL3 AMER2 APC APC2 ARNT2 ASB3 ATP1B2 BAALC CACNG7 CADM4 CASTOR3P CDH20 CLASP2 CLDND1 CTNND2 DAAM2 DCLK2 DENND5A DNAJC18 DTNA FAM168A FEZ1 FMN2
GAREM2 GFAP GPM6A GPM6B GPRC5B GRIK4 HEPACAM HEPN1 HEY1 IL17D IQCJ-SCHIP1 JAKMIP2 KCNJ10 KCNN3 KIF1B KLHL32 LIX1 LLGL1 LRRTM3 LSAMP MAGI2 MARCKS MIR9-1HG MLC1 MTSS2
MTURN NCAM1 NDRG2 NLGN2 NLGN3 NRXN1 NTRK2 PCDH9 PCDHGA1 PCDHGA10 PCDHGA12 PCDHGA2 PCDHGA3 PCDHGA4 PCDHGA7 PCDHGA8 PCDHGB1 PCDHGB3 PCDHGB4 PCDHGB5 PCDHGB7 PCDHGC5 PCYT1B PEA15 PHLPP1
PLEKHB1 PPP2R2B PRTFDC1 PURG QKI RAB41 RAB6B RFTN2 RFX4 RGMA RND2 SALL2 SCD5 SCHIP1 SLC1A3 SLCO1A2 SNN SOX2 SYT11 TMOD2 TSC22D4 TTYH1 USP46 VXN WASF3
